# GOBP_COLUMNAR_CUBOIDAL_EPITHELIAL_CELL_DIFFERENTIATION

Organism: Mus musculus
Source: MSigDB 2026.2.Mm, GO biological process

columnar/cuboidal epithelial cell differentiation

Members (110):
- Hif1a (hypoxia inducible factor 1, alpha subunit)
- Sox4 (SRY (sex determining region Y)-box 4)
- Rara (retinoic acid receptor, alpha)
- Spdef (SAM pointed domain containing ets transcription factor)
- Tjp1 (tight junction protein 1)
- Ift80 (intraflagellar transport 80)
- Foxa1 (forkhead box A1)
- Klf5 (Kruppel-like transcription factor 5)
- Dlx3 (distal-less homeobox 3)
- Msx1 (msh homeobox 1)
- Fam20c (FAM20C, golgi associated secretory pathway kinase)
- Rptor (regulatory associated protein of MTOR, complex 1)
- Zfp800 (zinc finger protein 800)
- Nfe2l1 (nuclear factor, erythroid derived 2,-like 1)
- Mir203 (microRNA 203)
- Cep63 (centrosomal protein 63)
- Src (src proto-oncogene, non-receptor tyrosine kinase)
- Nkx6-3 (NK6 homeobox 3)
- Ext1 (exostosin glycosyltransferase 1)
- Ascl1 (achaete-scute family bHLH transcription factor 1)
- Wdr77 (WD repeat domain 77)
- Foxj1 (forkhead box J1)
- Shroom3 (shroom family member 3)
- Mir7-1 (microRNA 7-1)
- Cdh1 (cadherin 1)
- Mcidas (multiciliate differentiation and DNA synthesis associated cell cycle protein)
- Arx (aristaless related homeobox)
- Mir875 (microRNA 875)
- Fgfr2 (fibroblast growth factor receptor 2)
- Kdm2a (lysine (K)-specific demethylase 2A)
- Insm1 (insulinoma-associated 1)
- Pax4 (paired box 4)
- Sav1 (salvador family WW domain containing 1)
- Rarg (retinoic acid receptor, gamma)
- Rarb (retinoic acid receptor, beta)
- Cdx2 (caudal type homeobox 2)
- Afdn (afadin, adherens junction formation factor)
- Bmp4 (bone morphogenetic protein 4)
- Tigar (Trp53 induced glycolysis regulatory phosphatase)
- Wnt4 (WNT family member 4)
- Wfdc2 (WAP four-disulfide core domain 2)
- Il31ra (interleukin 31 receptor A)
- Ptk6 (PTK6 protein tyrosine kinase 6)
- Nodal (nodal growth differentiation factor)
- Lef1 (lymphoid enhancer binding factor 1)
- Nkx3-2 (NK3 homeobox 2)
- Yap1 (yes-associated protein 1)
- Cep152 (centrosomal protein 152)
- Igf1 (insulin-like growth factor 1)
- Cbfa2t2 (CBFA2/RUNX1 translocation partner 2)
- Yipf6 (Yip1 domain family, member 6)
- Abl1 (Abl proto-oncogene 1, non-receptor tyrosine kinase)
- C1galt1 (core 1 synthase, glycoprotein-N-acetylgalactosamine 3-beta-galactosyltransferase, 1)
- Cebpb (CCAAT/enhancer binding protein beta)
- Gpat4 (glycerol-3-phosphate acyltransferase 4)
- Deup1 (deuterosome assembly protein 1)
- Tgfb1 (transforming growth factor, beta 1)
- Nfib (nuclear factor I/B)
- Gata6 (GATA binding protein 6)
- Dspp (dentin sialophosphoprotein)
- Plk4 (polo like kinase 4)
- Enam (enamelin)
- Tmem231 (transmembrane protein 231)
- Ipo7 (importin 7)
- Serpine1 (serine (or cysteine) peptidase inhibitor, clade E, member 1)
- Wnt11 (WNT family member 11)
- Ccno (cyclin O)
- Dicer1 (dicer 1, ribonuclease type III)
- E2f4 (E2F transcription factor 4)
- Hoxa5 (homeobox A5)
- Pkp1 (plakophilin 1)
- Ccdc78 (coiled-coil domain containing 78)
- Abl2 (ABL proto-oncogene 2, non-receptor tyrosine kinase)
- Fgf8 (fibroblast growth factor 8)
- Rfx6 (regulatory factor X, 6)
- Ttc8 (tetratricopeptide repeat domain 8)
- Gata4 (GATA binding protein 4)
- Fgf10 (fibroblast growth factor 10)
- Mir7-2 (microRNA 7-2)
- B9d1 (B9 protein domain 1)
- Trp63 (transformation related protein 63)
- Ntf5 (neurotrophin 5)
- Fndc3b (fibronectin type III domain containing 3B)
- Nkx2-1 (NK2 homeobox 1)
- Rbbp9 (retinoblastoma binding protein 9, serine hydrolase)
- Gata5 (GATA binding protein 5)
- Aimp2 (aminoacyl tRNA synthetase complex-interacting multifunctional protein 2)
- Tlr9 (toll-like receptor 9)
- Bccip (BRCA2 and CDKN1A interacting protein)
- Fgf2 (fibroblast growth factor 2)
- Ascl5 (achaete-scute family bHLH transcription factor 5)
- Gsdmc2 (gasdermin C2)
- Emx1 (empty spiracles homeobox 1)
- Mamdc4 (MAM domain containing 4)
- Bmp2 (bone morphogenetic protein 2)
- Il6st (interleukin 6 signal transducer)
- Sox11 (SRY (sex determining region Y)-box 11)
- Rxra (retinoid X receptor alpha)
- Notch1 (notch 1)
- Ctnnb1 (catenin beta 1)
- Gmnc (geminin coiled-coil domain containing)
- Trp73 (transformation related protein 73)
- Prdm1 (PR domain containing 1, with ZNF domain)
- Tmigd1 (transmembrane and immunoglobulin domain containing 1)
- Wdr72 (WD repeat domain 72)
- Hes1 (hes family bHLH transcription factor 1)
- Prox1 (prospero homeobox 1)
- Smad2 (SMAD family member 2)
- Cdh2 (cadherin 2)
- Ros1 (Ros1 proto-oncogene, receptor tyrosine kinase)

Exact source: GO:0002065
